microRNA set: positive regulation of vitamin D biosynthetic process (GO:0060557)
Species: Mus musculus
Database: miEAA, GO Annotations indirect mature

microRNAs (7):
mmu-miR-125a-5p mmu-miR-125b-5p mmu-miR-146a-5p mmu-miR-19a-3p mmu-miR-296-3p mmu-miR-298-5p mmu-miR-351-5p
